Organism: Danio rerio
Source: Gene Ontology annotations
Aspect: molecular function
Evidence codes: IBA biological aspect of ancestor

Genes annotated directly (3):
- scarb1 (scavenger receptor class B, member 1): enables, IBA
- colec12 (collectin subfamily member 12): enables, IBA
- scarf1 (scavenger receptor class F, member 1): enables, IBA

GO term: low-density lipoprotein particle binding
Binding to a low-density lipoprotein particle, a lipoprotein particle that is rich in cholesterol esters and low in triglycerides, is typically composed of APOB100 and APOE, and has a density of 1.02-1.06 g/ml and a diameter of between 20-25 nm.
Identifier: GO:0030169
Synonyms: LDL binding
Parent terms: is a lipoprotein particle binding
